Organism: Homo sapiens
Source: DisGeNET, curated associations
Class: Disease or Syndrome

Associated genes (9):
- BCS1L (BCS1 ubiquinol-cytochrome c reductase complex chaperone): score 0.30; CTD; 0 papers
- COX10 (cytochrome c oxidase assembly factor heme A:farnesyltransferase COX10): score 0.30; CTD; 0 papers
- COX15 (cytochrome c oxidase assembly factor COX15): score 0.30; CTD; 0 papers
- ECHS1 (enoyl-CoA hydratase, short chain 1): score 0.30; CTD; 2 papers
- NDUFS3 (NADH:ubiquinone oxidoreductase core subunit S3): score 0.30; CTD; 1 papers
- NDUFS4 (NADH:ubiquinone oxidoreductase subunit S4): score 0.30; CTD; 1 papers
- SDHA (succinate dehydrogenase complex flavoprotein subunit A): score 0.30; CTD; 0 papers
- SURF1 (SURF1 cytochrome c oxidase assembly factor): score 0.30; CTD; 1 papers
- TACO1 (translational activator of cytochrome c oxidase I): score 0.30; CTD; 1 papers

Disease: Encephalopathy, Subacute Necrotizing, Juvenile
UMLS: C0751268
